Chromosome 12 ring
Homo sapiens, Enrichr library Rare Diseases AutoRIF ARCHS4 Predictions

Set type: genes associated with a disease
Resource: https://amp.pharm.mssm.edu/geneshot/

Genes (200):
AARS1, ABL1, ACIN1, AHCY, AKT1, ALYREF, ANKRD52, AP2B1, AP3D1, APH1A, ARHGAP11A, ARHGAP35, ATAD3A, ATXN2L, ATXN7L3, BAG6, BLTP2, BTBD2, CAD, CAPRIN1, CARM1, CBX2, CCAR2, CDC42BPB, CDK16,
CHD4, CHERP, CKAP5, CLUH, CNOT1, CNOT3, CPSF7, CTB-50L17.10, DAG1, DAZAP1, DCAF15, DDB1, DDX42, DDX54, DHX37, DHX9, DVL3, E2F1, EEF2, EHMT2, EIF3B, EIF3C, EIF4G1, EIF4H, EPHB4,
ERF, FAM168B, FBXL19, FKBP4, FOXM1, FSCN1, FUBP3, GANAB, GATAD2A, GCN1, GNB1, GTF3C1, H2AX, HCFC1, HDGF, HDLBP, HIRA, HNRNPA0, HNRNPA3, HNRNPAB, HNRNPL, HNRNPU, HNRNPUL1, HUWE1, HYOU1,
ICMT, ILF3, INCENP, INTS1, IPO4, IPO5, IPO7, JPT2, KDM1A, KDM5C, KHDRBS1, KHSRP, KIFC1, KPNB1, LARP1, LMNB1, LMNB2, LONP1, LRPPRC, LRRC59, LSM14B, MAZ, MCM2, MCM4, MLEC,
MOGS, MTA1, MYBBP1A, MYBL2, NACC1, NCAPD2, NCAPG2, NELFB, NOMO1, NONO, NOP9, NSD2, NT5DC2, NUP153, NUP188, NUP205, PARP1, PBX2, PES1, PHRF1, PIP5K1A, PKM, PLCG1, POLD1, POLE,
POLR2A, POM121, PPM1G, PPP5C, PRKCSH, PRKDC, PRMT1, PRPF19, PRPF8, PRR12, PRRC2A, PRRC2B, PSMD3, PTBP1, PTMS, PTPA, PTPN11, RAD23B, RANGAP1, RAVER1, RCC2, RNF40, SBF1, SCAF1, SCRIB,
SENP3, SEPTIN9, SERBP1, SETD1A, SF3B3, SFPQ, SHMT2, SLC1A5, SLC39A7, SLC4A2, SLC7A1, SMARCD1, SMG5, SMPD4, SND1, SNRNP200, SPINDOC, SREBF2, SRRT, SSRP1, STIP1, STRN4, SUPT6H, TAF15, TAOK2,
TCF3, TEAD2, TKT, TNPO2, TOMM20, TPX2, TRAF7, TRAP1, TRIM28, TRRAP, TUBB, U2AF2, UBA1, UBFD1, UBQLN4, UBTF, UPF1, USP5, VARS1, WDR5, XPO1, XPOT, YBX1, ZBTB12, ZC3H7B
